KEGG_DILATED_CARDIOMYOPATHY
Homo sapiens, MSigDB 2026.2.Hs, KEGG legacy pathways

Dilated cardiomyopathy. Dilated cardiomyopathy (DCM) is a heart muscle disease characterised by dilation and impaired contraction of the left or both ventricles that results in progressive heart failure and sudden cardiac death from ventricular arrhythmia. Genetically inherited forms of DCM (familial DCM) have been identified in 25-35% of patients presenting with this disease, and the inherited gene defects are an important cause of familial DCM. The pathophysiology may be separated into two categories: defects in force generation and defects in force transmission. In cases where an underlying pathology cannot be identified, the patient is diagnosed with an idiopathic DCM. Current hypotheses regarding causes of idiopathic DCM focus on chronic viral myocarditis and/or on autoimmune abnormalities. Viral myocarditis may progress to an autoimmune phase and then to progressive cardiac dilatation. Antibodies to the beta1-adrenergic receptor (beta1AR), which are detected in a substantial number of patients with idiopathic DCM, may increase the concentration of intracellular cAMP and intracellular Ca2+, a condition often leading to a transient hyper-performance of the heart followed by depressed heart function and heart failure.

Exact source: hsa05414

Members (90):
TPM3, CACNA1F, ADRB1, ITGA2, ADCY7, ITGA5, PRKACB, ADCY1, ITGA4, SGCB, ITGA8, ACTG1, MYBPC3, CACNB1, ITGB8, TTN, SGCG, TPM2, CACNA1S, DMD, TNF, CACNA2D2, ITGA6, ADCY3, DES,
CACNG2, ADCY4, ITGB4, EMD, MYH6, ITGAV, ADCY8, CACNG3, ITGA2B, CACNG1, ITGA7, CACNA2D3, ITGA9, ITGB3, PRKACA, LMNA, ACTC1, SLC8A1, PRKX, LAMA2, ADCY9, SGCA, CACNG8, ATP2A2, DAG1,
TPM1, CACNA2D4, GNAS, ITGB7, CACNA1D, ADCY6, ITGA3, CACNA2D1, PRKACG, MYH7, ADCY5, ITGB1, TGFB3, CACNB3, TNNT2, RYR2, CACNG4, ACTB, CACNA1C, CACNG5, CACNB2, MYL3, IGF1, SGCD, PLN,
CACNG6, TGFB1, ITGA1, MYL2, TPM4, CACNG7, CACNB4, TGFB2, TNNC1, TNNI3, ITGB6, ITGB5, ITGA11, ITGA10, ADCY2
